Organism: Homo sapiens
Source: Gene Ontology annotations
Aspect: molecular function
Evidence codes: IDA direct assay

Genes annotated directly (1):
- SPTBN5 (spectrin beta, non-erythrocytic 5): enables, IDA PMID:23704327

GO term: myosin tail binding
Binding to the tail region of a myosin heavy chain.
Identifier: GO:0032029
Parent terms: is a myosin heavy chain binding
